Organism: Homo sapiens
Source: DisGeNET, all sources
Class: Disease or Syndrome

Score below 0.1, mostly text-mined (8):
- CEACAM8 (CEA cell adhesion molecule 8)
- IFNG (interferon gamma)
- IL10 (interleukin 10)
- CXCL10 (C-X-C motif chemokine ligand 10)
- CXCL9 (C-X-C motif chemokine ligand 9)
- CCL2 (C-C motif chemokine ligand 2)
- CCL3 (C-C motif chemokine ligand 3)
- CCL11 (C-C motif chemokine ligand 11)

Disease: Disseminated leishmaniasis
UMLS: C0860236
